Organism: Mus musculus
Source: miEAA, miRPathDB GO Biological process mature

microRNAs (2):
- mmu-miR-133a-3p
- mmu-miR-133b-3p

microRNA set: nodal signaling pathway involved in determination of lateral mesoderm left/right asymmetry
